Organism: Homo sapiens
Source: Harmonizome dataset GO Biological Process Annotations 2023
Set type: biological process
Association: gene-biological process associations from curated gene annotations
Measurement: association by literature curation

Genes (7):
ANKRD31, HORMAD1, IHO1, MEI4, MRE11, SPO11, TOP6BL

Gene list: meiotic DNA double-strand break formation
The cell cycle process in which double-strand breaks are generated at defined hotspots throughout the genome during meiosis I. This results in the initiation of meiotic recombination. (Gene Ontology, GO_0042138)
Link: http://amigo.geneontology.org/amigo/term/GO_0042138
